# Benign autosomal dominant myopathy

Organism: Homo sapiens
Source: Enrichr library Rare Diseases AutoRIF ARCHS4 Predictions
Set type: genes associated with a disease
Resource: https://amp.pharm.mssm.edu/geneshot/

Genes (200):
ABRA, AC013461.1, ACO2, ACTA1, ACTN2, ACTN3, ADPRHL1, ADSS1, AGL, ALPK3, AMPD1, ANKRD2, ANKRD23, APOBEC2, ART1, ART3, ASB10, ASB11, ASB15, ASB2, ATP2A1, ATP2A2, BIN1, C10orf71, CA3,
CACNA1S, CACNG1, CALML6, CAND2, CASQ1, CASQ2, CAVIN4, CFL2, CH17-472G23.4, CKM, CKMT2, CLCN1, CLIC5, CMYA5, COQ8A, CORO6, COX6A2, CSRP3, CTNNA3, DCAF6, DES, DHRS7C, DUSP13B, DUSP29, ENO3,
FABP3, FBP2, FBXO40, FHL1, FHL3, FITM1, FXYD1, FYCO1, GAMT, GPD1L, GYS1, HHATL, HJV, HRC, HSPB2-C11orf52, HSPB6, HSPB7, HSPB8, JPH1, JPH2, KBTBD12, KCNJ12, KIF1C, KLHL31, KLHL38,
KLHL40, KLHL41, LDB3, LDHD, LMOD2, LRRC14B, LRRC2, LRRC20, LRRC39, MB, MFN2, MLIP, MSS51, MYADML2, MYBPC1, MYBPC2, MYF6, MYH1, MYH2, MYH7, MYL1, MYL11, MYL3, MYLK2, MYO18A,
MYO18B, MYOM1, MYOM2, MYOM3, MYOT, MYOZ1, MYOZ2, MYOZ3, MYPN, NEB, NEXN, NMRK2, NPY6RP, NRAP, NT5C1A, OBSCN, OGDH, OPTN, PACSIN3, PDE4DIP, PDLIM3, PDLIM5, PEBP4, PERM1, PFKFB1,
PFKM, PGAM2, PGM1, PLN, PLPP7, PPDPFL, PPP1R12B, PPP1R3A, PPP1R3C, PRKACA, PRKAG3, PROB1, PTP4A3, PYGM, RBM24, RP11-766F14.2, RPL3L, RPL7P3, RTN2, RYR1, S100A1, SCN4A, SEMA6C, SGCA, SGCG,
SH3BGR, SHISA4, SLC25A4, SLC41A1, SLN, SMCO1, SMPX, SMTNL1, SMTNL2, SMYD1, SNTA1, SPEG, SRL, SRPK3, STAC3, STBD1, STYXL2, SVIL, SYNM, SYNPO, SYNPO2L, SYPL2, TACC2, TCAP, TCEA3,
TMEM38A, TMEM52, TMOD4, TNNC1, TNNC2, TNNI1, TNNI2, TNNT1, TNNT3, TPM2, TRDN, TRIM54, TRIM63, TTN, TXLNB, UCP3, UNC45B, USP13, VGLL2, WI2-1896O14.1, XIRP1, XIRP2, YBX3, YIPF7, ZBTB47
